CHEMBL541239
Homo sapiens, DSigDB

Evidence: ChEMBL activity

Targets (1):
- HDAC6 (histone deacetylase 6)
